Organism: Homo sapiens
Source: DSigDB
Evidence: Therapeutic Target Database

Inhibitor (5):
- CYP3A4 (cytochrome P450 family 3 subfamily A member 4)
- AURKC (aurora kinase C)
- AURKA (aurora kinase A)
- CYP2D6 (cytochrome P450 family 2 subfamily D member 6 (gene/pseudogene))
- AURKB (aurora kinase B)

Multitarget (2):
- AURKC (aurora kinase C)
- AURKB (aurora kinase B)

Drug s (2):
- AURKB (aurora kinase B)
- AURKC (aurora kinase C)

Compound: GSK1070916
